RNA endonuclease activity
Candida dubliniensis CD36, Gene Ontology annotations

Catalysis of the cleavage of ester linkages within ribonucleic acid by creating internal breaks.

Identifier: GO:0004521
Synonyms: endoribonuclease activity
Parent terms: is a endonuclease activity; is a RNA nuclease activity
Child terms with annotated genes: RNA endonuclease activity producing 5'-phosphomonoesters, hydrolytic mechanism (7); ribonuclease T2 activity (3)
Aspect: molecular function
Evidence codes: IEA electronic annotation

Genes annotated directly (1):
- CD36_50310 (ribonuclease): enables, IEA

Further genes annotated to more specific terms (10):
- CD36_11790 (mitochondrial 54S ribosomal protein mL57)
- CD36_25730 (uncharacterized protein)
- CD36_53930 (uncharacterized protein)
- CD36_82740 (uncharacterized protein)
- CDL1 (Cdl1p)
- KEM1 (chromatin-binding exonuclease)
- MRPL3 (mitochondrial 54S ribosomal protein mL44)
- RBT7 (Rbt7p)
- RNH1 (Rnh1p)
- RNY11 (ribonuclease)
